Organism: Homo sapiens
Source: DGIdb

Targets (5):
- CTSL (cathepsin L): inhibitor; GuideToPharmacology
- CTSS (cathepsin S): inhibitor; GuideToPharmacology
- CTSF (cathepsin F): inhibitor; GuideToPharmacology
- CTSB (cathepsin B): inhibitor; GuideToPharmacology
- CTSV (cathepsin V): inhibitor; GuideToPharmacology

Compound: VBY-825
